Organism: Rattus norvegicus
Source: Alliance of Genome Resources disease annotations
Evidence codes: IEA electronic annotation

Associated genes (1):
- Gucy2e (guanylate cyclase 2E): implicated via orthology, IEA based on GUCY2D (Hsa), Gucy2e (Mmu)

Disease: Leber congenital amaurosis 1
A Leber congenital amaurosis characterized by severe cone-rod dystrophy with photophobia, high hyperopia, and poor but stable vision with no visual improvement and that has material basis in mutation in the GUCY2D gene on chromosome 17p13.
Identifier: DOID:0110078
Synonyms: amaurosis congenita of Leber I; amaurosis congenita of Leber, type 1; CRB; LCA1; Leber congenital amaurosis, type 1
Parent terms: is a autosomal recessive disease; is a Leber congenital amaurosis
